PMC5632457 F1
Homo sapiens, Enrichr library PFOCR Pathways 2023

Study: PMC5632457
Set type: genes read from a pathway figure of a published paper
Resource: https://pfocr.wikipathways.org/

Genes (20):
AKT2 ARAF CREBBP CRK EGLN3 EP300 GAB1 GRB2 HGF JUN MET PAK4 PIK3CG PTPN11 SLC2A1 SOS2 TGFA TGFB3 VEGFA VHL
